# PMC12082120-mmc1.xlsx-Table_S1_-Diffusion-LPS_IRF6

Organism: Homo sapiens
Source: Harmonizome dataset Rummagene Transcription Factor Associations 2026
Set type: transcription factor
Association: gene-transcription factor associations from automated text-mining of biomedical literature
Measurement: association by text-mining

Genes (452):
SHC2, NOS1, PORCN, IHH, PPM1A, UBE2D3, NCOA1, MYL2, IL1A, NPHP4, ESR1, PGR, LRRC14, MAF, IL11RA, ZRANB1, PEA15, CRK, TICAM1, MYC, UBE2D1, MTMR4, TIRAP, MAPK1, STK4,
ACVR1B, YWHAZ, TRAF2, WNT5A, CNTFR, TEAD2, NR5A2, SSPN, NLK, SMARCA4, CDKN1B, CAV1, TRAF1, LYN, DLK1, CXCL12, ANKRD2, ARRB2, TLE5, ACTN2, SERPINE1, KAT5, PTGES3, SMURF2, SMAD3,
LIF, MAPK3, PIP5K1C, PTGS2, SOST, CDK1, MAP3K1, CAMK2B, IRAK4, WWTR1, NRP1, DVL2, CREBBP, PLA2G4C, BCL10, ACTB, CSRP3, TGFB1, TBP, TLE3, IL12B, PTCRA, WWP1, HSP90AA1, STRAP,
OSM, LGALS3, CTSD, PRKAA2, MMP1, H2AC6, OTULIN, OSMR, SMURF1, NSMAF, RALGDS, VAV1, LEO1, MRTFA, AHR, SOCS1, PTPN6, IL6R, FHL1, NCK1, HDAC4, BIRC5, MYB, HIF1A, STRN,
GATA3, CTBP1, ZNF521, JAG2, SATB2, S1PR3, STAT3, TRPC6, IL1R1, SPHK1, MSX2, WNT3A, FLT1, CHD8, APC, STAT1, USP34, LAMA2, BAIAP2, CXCL9, TCAP, ANKRD23, CSNK1G2, STK11, RNF111,
RUVBL1, IRAK3, H3C1, CYP1A1, GLRX3, CDC73, CNTN1, CD22, CFLAR, PRKCB, CDH1, KANK1, GTF2IRD1, YBX1, CCND1, DNER, ROCK1, OPTN, RUNX2, GPAM, TFF1, TTN, HDAC3, CBFB, CARM1,
JAK1, ROR2, PRKCD, SMAD4, FADD, MAP2K1, FZD3, ITGBL1, HAND2, CCN2, GREB1, PIK3CG, IKBIP, PTPN4, ANKRD1, ACVR1C, TRRAP, GRB2, EP300, RBBP5, N4BP1, YAP1, CXXC4, CD14, NEDD9,
CDKN1A, IKBKG, SIRT1, PIP5K1B, FOXA1, HES1, UCMA, MEF2C, KMT2D, TRAF6, CLIP3, XIAP, GPER1, NUMB, CYLD, AMER1, GNB1, STUB1, MYD88, CITED1, COL9A1, AXIN1, ATF2, JAG1, KCNK2,
MALT1, CNTF, IL4, DAG1, RAC1, BAG4, BCL2, TERT, GLI2, IGF1R, EDN1, JUN, SOX9, TFF3, CCL2, MAFK, KCNK4, ATF1, PPM1D, SARM1, GSK3B, MYLK, COL2A1, FOXO3, TJP1,
MEN1, ZFYVE9, CHD1, ACVRL1, RASA1, TMEM63A, CDC42, DMD, PLCG2, LBP, TGFBR2, PDPK1, SMAD2, RIPK3, TRAF3, ELK1, PTPN11, RNF146, BAMBI, BGLAP, SYK, RPS6KA5, CCN1, AXL, NFKBIA,
AGTR1, KPNA2, MMP3, TWIST1, NRIP1, WLS, ATP1B4, SH2D2A, FKBP4, ARNT, ZFYVE16, EBAG9, NLRC5, IKBKB, UHMK1, SOCS3, DAAM1, FURIN, HDAC1, NRP2, TJP2, NCOA3, CASP8, MAPK7, PMEPA1,
LTBP4, HES5, KDM4B, CTDP1, TNIP2, SRF, WIF1, COL1A2, SHB, TICAM2, DTNA, YY1, CDKN2B, CRLF1, CBL, PANX1, AKT1, SIGIRR, PRG4, COL1A1, CTF1, ITCH, MAPK8, CHUK, LIFR,
PIEZO2, PTK2, SP1, RYK, FZD4, MMP13, GREM1, CXXC5, MAP2K2, ITGB1, USF1, ULK1, SCRIB, CBY1, TRADD, USP14, CXCL8, CLCF1, HBEGF, SP7, RB1, VANGL2, DACT1, TRPC1, NR2C2,
ILK, ITGA2, CYP1A2, BPI, MAPKAPK2, RACK1, MED1, PLEC, HDAC9, KDR, SMAD7, PRKCZ, SLC9A1, WWC1, NFKB1, FKBP1A, CCDC88C, RBM14, IL1B, P2RY2, RELA, CDK11B, SOD2, PARP1, NFE2L2,
RHOA, ZNF217, AXIN2, IL11, TLR4, KLF2, PRKACB, PYCR1, MAP3K8, PRICKLE1, NEDD4L, DLL1, AAMP, GLI3, SMAD6, DLL4, CREB1, TRPV4, CSNK1A1, PXN, PIK3AP1, PLCE1, FOS, SKI, PRKCA,
PLD2, TANK, UBE2M, SRC, SPATA2, FYN, CTNNB1, GRK2, CAMK4, HSPB1, PFN1, CTNNBIP1, HMGB1, DVL1, UBE2L3, TMED5, NFATC1, SNW1, BAX, POU2F1, DAPP1, HECW1, KDM1A, USP9X, PRMT1,
NOTCH1, FLT4, JAK2, CSNK1E, MKX, TGFA, SNX3, KCTD6, FSTL3, ECSIT, ITGA5, BTK, ASH2L, BCAR1, MAP3K7, FST, CALM1, PLCG1, LMNA, TNF, NBEA, NKX3-2, COL10A1, NLRX1, MYH2,
BTRC, PIEZO1, HIVEP3, FOXH1, RIPK1, DDX5, PLA2G4A, STK3, IL6ST, PRKAR2A, CYBB, JUNB, CYP1B1, XPO1, USP18, ABL1, IL6, MIB2, PTK2B, DUSP1, TYK2, TRIM33, FERMT2, HDAC6, PFKP,
USF2, USP8

Study: PMC12082120
